Nitrate/Nitrite iModulon
Escherichia coli K-12 MG1655, iModulonDB, dataset modulome

Regulator: NarL+Fnr
Function: Nitrate/nitrite transport and reduction
Category: Nitrogen Metabolism
Overlap with the known regulon: precision 88%, recall 28%
Method: independent component analysis of an RNA expression compendium
Expression variance explained: 0.13%

Member genes:
- dmsC (b0896): dimethyl sulfoxide reductase subunit C [Function unknown]
- narK (b1223): nitrate:nitrite antiporter NarK [Inorganic ion transport and metabolism]
- narG (b1224): nitrate reductase A subunit alpha [Energy production and conversion]
- narH (b1225): nitrate reductase A subunit beta [Energy production and conversion]
- narJ (b1226): nitrate reductase 1 molybdenum cofactor assembly chaperone [Energy production and conversion]
- narI (b1227): nitrate reductase A subunit gamma [Energy production and conversion]
- fdnH (b1475): formate dehydrogenase N subunit beta [Energy production and conversion]
- fdnI (b1476): formate dehydrogenase N subunit gamma [Energy production and conversion]
- ynfG (b1589): putative oxidoreductase YnfG [Energy production and conversion]
- ccmG (b2195): holocytochrome c synthetase - thiol:disulfide oxidoreductase CcmG [Post-translational modification, protein turnover,and chaperones]
- ccmD (b2198): heme trafficking system membrane protein CcmD [Intracellular trafficking, secretion, and vesicular transport]
- napA (b2206): periplasmic nitrate reductase subunit NapA [Energy production and conversion]
- napD (b2207): NapA signal peptide-binding chaperone NapD [Inorganic ion transport and metabolism]
- napF (b2208): ferredoxin-type protein [Energy production and conversion]
- yhbU (b3158): putative peptidase YhbU [Post-translational modification, protein turnover,and chaperones]
- nirB (b3365): nitrite reductase catalytic subunit NirB [Energy production and conversion]
- ymdG (b4737): protein YmdG
